# secretory diarrhea

Organism: Rattus norvegicus
Source: Rat Genome Database disease ontology annotations
Evidence codes: ISO sequence orthology

A diarrhea where there is an increase in the active secretion, or there is an inhibition of absorption causing little to no structural damage. The most common cause of this type of diarrhea is a cholera toxin that stimulates the secretion of anions, especially chloride ions.

Genes annotated directly (1):
- Epcam (epithelial cell adhesion molecule): ISO from ClinVar PMID:23462293

Further genes annotated to more specific terms (6):
Dock8, Foxp3, Neurog3, Slc26a3, Slc9a3, Spint2

Identifier: DOID:0050129
Parent terms: is a diarrhea
Child terms with annotated genes: congenital secretory chloride diarrhea 1 (1); congenital secretory sodium diarrhea 8 (1); congenital malabsorptive diarrhea 4 (1); congenital secretory sodium diarrhea 3 (1); immune dysregulation-polyendocrinopathy-enteropathy-X-linked syndrome (2)
